Organism: Homo sapiens
Source: DISEASES (Jensen lab), experiments channel; confidence from 1 to 5

Genes annotated directly (1):
- HLA-B (major histocompatibility complex, class I, B): confidence 2, TIGA

Genes annotated directly: confidence 1, TIGA (34):
ACSF3, ANO2, ATP6V1G2, CACNA2D3, CBFA2T3, CDH15, COQ7, DDX39B, FAM110B, GPR141, HACE1, HLA-C, KLB, LIAS, LRRC32, LTA, MB21D2, MCCD1, MICB, NFKBIL1, NME8, PCK1, PMEPA1, RPL9, SLC22A31,
SLC25A24, SMG1, SMIM14, TMC7, TOX3, UGDH, VWF, ZBP1, ZNF778

Term: herpes zoster
A viral infectious disease that results in infection located in nerve fiber, has material basis in Human herpesvirus 3 (Varicellovirus humanalpha3), which reactivates after appearing as chickenpox in childhood. The virus is transmitted by direct contact with the rash, which can develop into chickenpox in newly-infected individuals. The infection has symptom rash which is followed by blisters, has symptom headache, has symptom fever, has symptom malaise, has symptom itching, has symptom burning pain, and has symptom paresthesia.
Identifier: DOID:8536
Synonyms: herpes zona; shingles; zona; zoster
Parent terms: is a nervous system disease; is a Varicella Zoster infection
